Organism: Mus musculus
Source: CellMarker 2.0
Tissue: Undefined
Condition: normal

Marker genes (13):
- ROR gamma T: company (PMID )
- Stat3 (signal transducer and activator of transcription 3): company (PMID )
- Il12rb1 (interleukin 12 receptor, beta 1): reported as CD212; company (PMID )
- Maf (MAF bZIP transcription factor): company (PMID )
- Ahr (aryl-hydrocarbon receptor): company (PMID )
- ROR-alpha: company (PMID )
- Irf4 (interferon regulatory factor 4): company (PMID )
- Il1r1 (interleukin 1 receptor, type I): reported as CD121a; company (PMID )
- CD360: company (PMID )
- Batf (basic leucine zipper transcription factor, ATF-like): company (PMID )
- CD194: company (PMID )
- Il23r (interleukin 23 receptor): reported as IL-23R; company (PMID )
- CD196: company (PMID )

Cell type: T helper17 (Th17) cell, Undefined
Cell Ontology: CL:0000899
